Disease: Charcot-Marie-Tooth disease type 2E
Species: Xenopus tropicalis
Database: Alliance of Genome Resources disease annotations
Description: A Charcot-Marie-Tooth disease type 2 that has material basis in heterozygous mutation in the light polypeptide neurofilament protein gene (NEFL) on chromosome 8p21.
Identifier: DOID:0110165
Synonyms: autosomal dominant Charcot-Marie-Tooth disease type 2E; Charcot-Marie-Tooth disease, axonal, Type 2E; Charcot-Marie-Tooth neuropathy type 2E; CMT 2E; CMT2E
Parent terms: is a Charcot-Marie-Tooth disease type 2; is a autosomal dominant disease
Evidence codes: IEA electronic annotation

Associated genes (1):
- nefl (neurofilament light chain): implicated via orthology, IEA based on NEFL (Hsa), Nefl (Mmu)
